# PLA2G4A

Organism: Homo sapiens
Source: miEAA, NPInter mature

microRNAs (2):
hsa-miR-449c-5p, hsa-miR-146b-5p
